# alpha-humulene synthase activity

Organism: Arabidopsis thaliana
Source: Gene Ontology annotations
Aspect: molecular function
Evidence codes: EXP inferred from experiment; IDA direct assay; IEA electronic annotation

Catalysis of the reaction: 2-trans,6-trans-farnesyl diphosphate = alpha-humulene + diphosphate.

Genes annotated directly (1):
- TPS21 (terpene synthase 21): enables, IDA PMID:12566586; EXP PMID:15918888; IEA

Identifier: GO:0080017
Parent terms: is a cyclase activity; is a sesquiterpene synthase activity
